Organism: Oryza sativa
Source: Plant Cell Marker DataBase (part 1 of 3)
Tissue: root

Markers, experimental evidence (25):
- LOC_Os01g68589: PMID 33352304, 33352304, DOI: https://doi.org/10.1016/j.jgg.2021.06.001
- LOC_Os02g44310: PMID 33352304, 33352304
- LOC4346665 (uncharacterized LOC4346665): PMID 32943451, 33824350
- LOC4331271 (peroxidase 64): PMID 32943451, 33824350
- LOC_Os12g02300: PMID 33352304, 33352304, DOI: https://doi.org/10.1016/j.jgg.2021.06.001
- LOC4351315 (non-specific lipid-transfer protein 3-like): PMID 32943451, 33824350
- LOC4343569 (cyclin-D6-1-like): PMID 32943451, 33824350
- LOC4327530 (protein VAPYRIN): PMID 32943451, 33824350
- LOC4331538 (transcription factor bHLH93): PMID 32943451, 33824350
- LOC4331874 (aspartyl protease 25-like): PMID 32943451, 33824350
- LOC4347747 (putrescine hydroxycinnamoyltransferase 3-like): PMID 32943451, 33824350
- LOC4337576 (protein DEHYDRATION-INDUCED 19 homolog 6-like): PMID 32943451, 33824350
- LOC4328673 (BIIDXI-like protein At5g11420): PMID 32943451, 33824350
- LOC4347098 (aspartyl protease family protein At5g10770): PMID 32943451, 33824350
- LOC_Os10g40510: PMID 33352304, 33352304
- LOC4325373 (protein trichome birefringence-like 38): PMID 32943451, 33824350
- LOC_Os04g46820: PMID 33352304, 33352304
- LOC4324342 (putative lipid-transfer protein DIR1): PMID 32943451, 33824350
- LOC4337488 (cationic peroxidase SPC4): PMID 32943451, 33824350
- LOC4349601 (non-specific lipid-transfer protein 3-like): PMID 32943451, 33824350
- LOC_Os04g46810: PMID 33352304, 33352304
- Os04g0693300: PMID 32943451, 33824350
- Os08g0376550: PMID 32943451, 33824350
- LOC4343680 (uncharacterized LOC4343680): PMID 32943451, 33824350
- LOC107278403 (zinc finger protein 10): PMID 32943451, 33824350

Markers, scrna-seq evidence (4305):
LOC_Os05g46350, LOC_Os05g01444, LOC_Os03g08440, LOC_Os02g10520, LOC_Os06g50870, LOC_Os01g41810, LOC_Os09g15480, LOC_Os04g47410, LOC_Os08g01310, LOC_Os10g26540, LOC_Os06g09830, LOC_Os05g09704, LOC_Os05g01310, LOC_Os08g33370, LOC_Os02g57720, LOC_Os01g53920, LOC_Os09g37330, LOC_Os03g12630, LOC_Os06g02220, LOC_Os11g30760, LOC_Os12g28590, LOC_Os02g47840, LOC_Os01g07090, LOC_Os02g07110, LOC_Os05g24601,
LOC_Os01g72910, LOC_Os10g19970, LOC_Os08g33710, LOC_Os10g38940, LOC_Os12g44000, LOC_Os06g04500, LOC4343828, LOC_Os09g02814, LOC_Os03g16690, LOC_Os02g41840, LOC_Os06g37364, LOC_Os01g55270, LOC_Os05g50710, LOC_Os03g49990, LOC4345440, LOC_Os01g07120, LOC_Os03g54050, LOC_Os12g10784, LOC_Os03g48110, LOC_Os08g01770, LOC_Os06g07040, LOC_Os02g47880, LOC_Os06g30370, LOC_Os07g01180, LOC_Os03g18810,
LOC_Os06g11150, LOC_Os06g23440, LOC_Os05g11010, LOC_Os05g05740, LOC_Os07g31884, LOC_Os01g04930, LOC_Os05g48630, LOC_Os02g35770, LOC4328013, LOC_Os03g57310, LOC_Os11g28480, LOC_Os10g33130, LOC_Os09g32274, LOC_Os05g36270, LOC_Os07g46480, LOC_Os12g15932, LOC_Os04g34140, LOC_Os11g32290, LOC_Os04g59140, LOC_Os06g07210, LOC_Os01g13660, LOC_Os05g41550, LOC_Os03g58580, LOC_Os02g39830, LOC_Os08g04090,
LOC_Os10g05990, LOC_Os11g11970, LOC_Os01g67950, LOC_Os01g52260, LOC_Os12g33946, LOC_Os06g05080, LOC_Os08g11450, LOC_Os03g55590, LOC4341357, LOC_Os10g37420, LOC_Os01g54920, LOC_Os02g08100, LOC_Os03g20560, LOC_Os02g51740, LOC_Os03g05210, LOC_Os03g12180, LOC_Os02g06520, LOC_Os05g11120, LOC_Os06g05510, LOC_Os04g54870, LOC_Os01g05150, LOC_Os03g03820, LOC_Os03g55980, LOC_Os01g03750, LOC_Os02g52420,
LOC_Os03g01014, LOC_Os03g16980, LOC_Os09g38020, LOC4344217, LOC_Os01g39860, LOC_Os06g45090, LOC_Os09g20579, LOC_Os07g48730, LOC_Os07g41790, LOC_Os04g52130, LOC_Os07g39470, LOC_Os08g40140, LOC_Os04g52361, LOC_Os11g03400, LOC_Os04g31910, LOC_Os03g63140, LOC_Os03g58740, LOC_Os12g13640, LOC_Os03g45390, LOC_Os03g53270, LOC_Os07g07709, LOC_Os05g50180, LOC_Os09g23570, LOC_Os05g27780, LOC_Os03g16050,
LOC_Os02g24354, LOC_Os01g08660, LOC_Os03g26970, LOC_Os06g45890, LOC_Os08g27030, LOC_Os02g03130, LOC_Os12g34054, LOC_Os06g44060, LOC_Os08g26870, LOC_Os10g39470, LOC_Os09g05020, LOC_Os01g74650, LOC_Os07g49280, LOC_Os05g45740, LOC_Os04g40850, LOC_Os03g18570, LOC_Os12g33300, LOC_Os08g28840, LOC_Os03g02380, LOC_Os05g12640, LOC_Os01g09880, LOC_Os03g12560, LOC_Os04g27096, LOC_Os10g39010, LOC_Os01g48000,
LOC_Os02g34510, LOC_Os06g37180, LOC_Os09g10760, LOC_Os10g38206, LOC4325381, LOC_Os06g41120, LOC_Os06g04800, LOC_Os08g02540, LOC_Os03g51390, LOC_Os08g41810, LOC_Os04g28390, LOC_Os02g07160, LOC_Os07g32650, LOC_Os03g57040, LOC_Os03g21640, LOC_Os05g37400, LOC_Os11g36340, LOC_Os05g38660, LOC_Os01g42520, LOC_Os09g09930, LOC_Os01g22490, LOC_Os04g45090, LOC_Os01g37630, LOC_Os08g34240, LOC_Os06g09910,
LOC_Os05g38730, LOC_Os03g53310, LOC_Os02g46473, LOC_Os08g36920, LOC_Os06g07600, LOC_Os01g65380, LOC_Os04g57330, LOC_Os02g26814, LOC_Os05g07640, Os02g0657550, LOC_Os06g04020, LOC4326573, LOC_Os03g41510, LOC_Os06g37140, LOC_Os04g48840, LOC_Os02g45420, LOC_Os05g33510, LOC_Os07g29750, LOC_Os03g48480, LOC_Os09g37976, LOC_Os01g40260, LOC_Os02g42700, LOC_Os03g38520, LOC_Os09g24690, LOC_Os03g17070,
LOC_Os08g44450, LOC_Os05g23620, LOC_Os09g21370, LOC_Os09g20090, LOC_Os06g05400, LOC_Os05g48310, LOC_Os04g48380, LOC_Os05g49620, LOC_Os08g08970, LOC_Os02g33450, LOC_Os08g02340, LOC_Os03g50810, LOC_Os12g17910, LOC_Os02g55140, LOC_Os03g16170, LOC_Os08g45220, LOC_Os08g01910, LOC_Os08g35760, LOC_Os03g58110, LOC_Os01g55240, LOC_Os01g48446, LOC_Os03g50410, LOC_Os08g35480, LOC_Os04g41540, LOC_Os03g12390,
LOC_Os04g57930, LOC_Os01g38580, LOC_Os07g08820, LOC_Os08g40580, LOC_Os01g03980, LOC_Os02g06650, LOC_Os02g35160, LOC_Os03g51950, LOC_Os11g38160, LOC_Os12g42550, LOC_Os03g56190, LOC_Os09g38040, LOC_Os01g26970, LOC_Os03g31679, LOC_Os03g49710, LOC_Os01g22090, LOC_Os02g09810, LOC_Os03g32314, LOC_Os03g63430, LOC_Os07g41280, LOC_Os03g22790, LOC_Os10g38340, LOC_Os07g31490, LOC_Os03g60570, LOC_Os01g45110,
LOC_Os01g33020, LOC_Os06g30710, LOC_Os10g18340, LOC_Os06g35160, LOC_Os03g16700, LOC_Os08g34879, LOC_Os02g35500, LOC_Os03g47280, LOC_Os12g33958, LOC_Os06g44010, LOC_Os05g45450, LOC_Os08g23810, LOC_Os04g42340, LOC_Os03g33580, LOC_Os06g43570, LOC_Os10g11022, LOC_Os03g51380, LOC_Os08g33640, LOC_Os11g07916, LOC_Os03g14170, LOC_Os08g15322, LOC_Os07g43730, LOC_Os04g45070, LOC_Os07g25430, LOC_Os07g43810,
LOC_Os03g22510, LOC_Os07g11110, LOC_Os01g03330, LOC_Os02g27220, LOC_Os06g51480, LOC_Os07g46570, LOC_Os06g48600, LOC_Os02g52550, LOC_Os05g01270, LOC_Os06g41770, LOC_Os03g13810, LOC_Os03g60400, LOC_Os10g35840, LOC_Os04g55040, LOC_Os01g37850, LOC_Os02g29400, LOC_Os04g32550, LOC_Os05g02890, LOC_Os06g45660, LOC_Os01g38480, LOC_Os03g56610, LOC_Os01g09220, LOC_Os09g33800, LOC_Os04g20230, LOC_Os02g56180,
LOC_Os10g39100, LOC4326222, LOC_Os01g03040, LOC_Os07g36490, LOC_Os07g16040, LOC_Os01g43610, LOC_Os07g28644, LOC_Os03g60220, LOC_Os03g55430, LOC_Os08g28880, LOC_Os01g13210, LOC_Os07g48244, LOC_Os07g09140, LOC4334947, LOC_Os12g03500, LOC_Os02g54080, LOC_Os03g03360, LOC_Os09g37080, LOC_Os09g10000, LOC_Os12g24490, LOC_Os03g37984, LOC_Os01g24710, LOC_Os08g32120, LOC_Os03g56280, LOC_Os02g43280,
LOC_Os08g44480, LOC_Os02g33590, LOC_Os09g39540, LOC_Os10g35850, LOC_Os03g10060, LOC_Os03g44740, LOC_Os03g22330, LOC_Os04g38870, LOC_Os05g48330, LOC_Os01g09120, LOC4333381, LOC_Os03g63090, LOC_Os01g47550, LOC_Os05g47960, LOC_Os08g04230, LOC_Os01g69100, LOC_Os06g35520, LOC4331673, LOC_Os08g35710, LOC_Os02g24080, LOC_Os08g16559, LOC4331887, LOC_Os11g08300, LOC_Os04g44060, LOC_Os08g41440,
LOC_Os01g70090, LOC_Os06g20820, LOC_Os05g36100, LOC_Os05g30900, LOC_Os11g25780, LOC_Os07g32380, LOC_Os04g58730, LOC_Os03g08490, LOC_Os04g57390, LOC_Os05g41780, LOC_Os05g08730, LOC_Os01g02150, LOC_Os10g37180, LOC_Os02g18550, LOC_Os01g16350, LOC_Os04g16450, LOC_Os02g24598, LOC_Os02g09900, LOC_Os09g26340, LOC_Os01g15970, LOC_Os04g31700, LOC_Os05g38040, LOC_Os01g39000, LOC_Os11g38870, LOC_Os02g52000,
LOC_Os07g41694, LOC_Os09g32976, LOC_Os01g64780, LOC_Os05g22614, LOC_Os07g26690, LOC_Os01g01660, LOC_Os11g28340, LOC_Os01g58470, LOC_Os01g15010, LOC_Os08g10450, LOC_Os02g08540, LOC_Os05g05680, LOC_Os01g74200, LOC_Os06g06160, LOC_Os02g34810, LOC_Os03g62060, LOC_Os04g38610, LOC_Os11g05370, LOC_Os02g17304, LOC_Os07g26940, LOC_Os05g49420, LOC_Os03g61680, LOC_Os01g54670, LOC_Os10g28360, LOC_Os01g50100,
LOC4327977, LOC_Os02g03580, LOC_Os02g54060, LOC_Os02g17280, LOC_Os05g06500, LOC_Os01g22990, LOC_Os11g32480, LOC_Os01g72900, LOC_Os12g36060, LOC_Os08g38960, LOC_Os03g53900, LOC4342825, LOC_Os06g45510, LOC_Os01g64660, LOC_Os10g08780, LOC_Os03g14280, LOC_Os03g62430, LOC_Os04g35090, LOC_Os05g33730, LOC_Os04g45520, LOC_Os02g32250, LOC_Os02g21250, LOC_Os02g05630, LOC_Os03g06240, LOC_Os07g09800,
LOC_Os05g38000, LOC_Os11g47600, LOC_Os02g07690, LOC_Os09g20260, LOC_Os04g47690, LOC_Os02g56940, LOC_Os11g47809, LOC_Os01g42870, LOC_Os10g01060, LOC_Os03g55730, LOC_Os07g26550, LOC_Os11g07040, LOC_Os06g01210, LOC_Os07g23640, LOC_Os12g02570, LOC_Os03g18400, LOC_Os05g01940, LOC_Os03g54063, LOC_Os03g01270, LOC_Os09g26400, LOC_Os01g48444, LOC_Os07g40630, LOC_Os01g14440, LOC_Os03g16140, LOC_Os02g43830,
LOC_Os01g66940, LOC_Os05g47980, LOC_Os03g38540, LOC_Os03g14950, LOC_Os08g31410, LOC_Os01g31370, LOC_Os06g05020, LOC_Os03g52840, LOC_Os01g27020, LOC_Os01g58024, LOC_Os10g35630, LOC_Os03g20640, LOC_Os01g57730, LOC_Os07g33780, LOC_Os03g52340, LOC_Os07g07000, LOC_Os03g13740, LOC_Os01g48770, LOC_Os08g09240, LOC_Os12g05050, LOC_Os01g56200, LOC_Os07g06990, LOC_Os06g36560, LOC_Os04g24410, LOC_Os01g58049,
LOC_Os01g12730, LOC_Os09g09650, LOC_Os05g42424, LOC_Os12g09620, LOC_Os02g17850, LOC_Os11g04409, LOC_Os04g56030, LOC_Os12g43670, LOC_Os04g41160, LOC_Os05g30860, LOC_Os01g59600, LOC_Os03g19380, LOC4336271, LOC_Os01g01307, LOC_Os02g54010, LOC_Os10g37500, LOC_Os06g46410, LOC_Os02g47190, LOC_Os01g65670, LOC4346091, LOC_Os04g51580, LOC_Os10g40460, LOC_Os02g55610, LOC_Os01g73300, LOC_Os02g52280,
LOC_Os06g13180, LOC_Os09g32240, LOC_Os02g06890, LOC_Os05g32630, LOC_Os02g17250, LOC_Os03g14590, LOC_Os04g54630, LOC_Os03g19250, LOC_Os07g29220, LOC_Os08g40850, LOC_Os08g42550, LOC_Os01g47560, LOC_Os03g57520, LOC_Os08g08650, LOC_Os01g53990, LOC_Os07g27930, LOC_Os04g39980, LOC_Os01g21120, LOC_Os10g37340, LOC_Os05g01110, LOC_Os07g48340, LOC_Os12g29550, LOC_Os04g53240, LOC_Os05g10670, LOC_Os09g25430,
LOC_Os03g49464, LOC_Os06g03940, LOC_Os06g14490, LOC_Os02g41580, LOC_Os09g20000, LOC_Os12g37650, LOC_Os05g45300, LOC_Os08g39870, LOC_Os10g23204, LOC_Os01g55650, LOC_Os05g34070, LOC_Os02g01340, LOC_Os05g49650, LOC_Os07g45064, LOC_Os06g46740, LOC_Os07g35140, LOC_Os07g48510, LOC_Os02g57540, LOC_Os06g08530, LOC_Os07g47670, LOC_Os07g43240, LOC_Os02g03010, LOC_Os09g33930, LOC_Os02g53410, LOC_Os10g40570,
LOC_Os04g16820, LOC_Os09g32840, LOC_Os03g07590, LOC_Os01g70470, LOC_Os03g58630, LOC_Os02g48670, LOC_Os04g39440, LOC_Os10g41580, LOC_Os08g29660, LOC_Os05g03860, LOC_Os06g15390, LOC_Os03g10950, LOC_Os03g19270, LOC_Os09g33780, LOC_Os04g37790, LOC_Os07g28400, LOC_Os06g04220, LOC_Os01g60020, LOC_Os03g44620, LOC_Os05g27730, LOC_Os01g70140, LOC_Os03g51140, LOC_Os09g20900, LOC_Os05g46720, LOC_Os12g06870,
LOC_Os02g44010, LOC_Os03g28080, LOC_Os01g54450, LOC_Os05g02530, LOC_Os10g32400, LOC_Os02g52210, LOC_Os04g54620, LOC_Os05g01140, LOC_Os03g29460, LOC_Os01g61680, LOC_Os02g47470, LOC_Os12g02040, LOC_Os02g52950, LOC_Os08g31860, LOC112936014, LOC_Os07g12730, LOC_Os01g57240, LOC_Os05g50890, LOC_Os03g11340, LOC_Os03g36960, LOC_Os02g37180, LOC_Os12g23200, LOC_Os09g25060, LOC_Os02g51414, LOC_Os01g73230,
LOC_Os02g29550, LOC_Os12g05000, LOC_Os04g49748, LOC_Os08g01760, LOC_Os06g06360, LOC_Os05g38630, LOC_Os03g50310, LOC_Os05g27930, LOC_Os12g42850, LOC_Os08g04810, LOC_Os04g46220, LOC_Os02g51790, LOC_Os03g63930, LOC_Os03g44010, LOC_Os09g37230, LOC_Os03g60700, LOC_Os07g40710, LOC_Os01g62410, LOC_Os03g10640, LOC_Os01g12270, LOC_Os07g31370, LOC_Os01g50820, LOC_Os10g28350, LOC_Os09g38540, LOC_Os01g62870,
LOC_Os10g05130, LOC_Os01g69950, LOC_Os09g31000, LOC_Os08g33440, LOC_Os04g38600, LOC_Os12g10750, LOC_Os01g45640, LOC_Os09g28100, LOC_Os03g04570, LOC_Os02g50200, LOC_Os03g52720, LOC_Os12g07310, LOC_Os07g36190, LOC_Os10g38276, LOC_Os03g55776, LOC_Os01g07360, LOC_Os07g45194, LOC_Os08g23180, LOC_Os03g49230, LOC_Os08g44320, LOC_Os02g36340, LOC_Os03g21940, LOC_Os08g33920, LOC_Os01g56890, LOC_Os04g05010,
LOC_Os03g61260, LOC_Os03g58850, LOC_Os03g19070, LOC_Os03g17000, LOC_Os04g14790, LOC_Os01g69270, LOC_Os02g16809, LOC_Os01g62790, LOC_Os09g27260, LOC_Os09g32520, LOC_Os04g33440, LOC_Os07g13834, LOC_Os02g47140, LOC_Os07g48820, LOC_Os03g59180, LOC_Os09g15330, LOC_Os06g10020, LOC_Os08g06550, LOC_Os01g26070, LOC_Os02g54470, LOC_Os01g71340, LOC_Os03g10700, LOC_Os05g46760, LOC_Os09g32810, LOC_Os10g22520,
LOC_Os11g47510, LOC_Os05g02310, LOC_Os02g15640, LOC_Os04g58090, LOC_Os06g30950, LOC_Os02g37940, LOC_Os08g34290, LOC_Os02g35860, LOC_Os05g04490, LOC_Os03g07990, LOC_Os03g46610, LOC_Os06g37560, LOC_Os04g56470, LOC_Os01g15470, LOC_Os05g48960, LOC_Os09g36700, LOC_Os02g13650, LOC_Os04g49249, LOC_Os03g14250, LOC_Os03g56820, LOC_Os05g09490, LOC_Os09g38750, LOC_Os10g35370, LOC_Os04g45810, LOC_Os02g19970,
LOC_Os08g40620, LOC_Os02g35900, LOC_Os01g03940, LOC_Os06g18000, LOC_Os01g21160, LOC_Os07g36210, LOC_Os10g35460, LOC_Os05g46240, LOC_Os03g18220, LOC_Os09g23370, LOC_Os05g09500, LOC_Os06g48040, LOC_Os05g50654, LOC_Os03g06220, LOC_Os04g38750, LOC_Os03g21370, LOC_Os08g27070, LOC_Os10g17280, LOC_Os04g28180, LOC_Os04g42620, LOC_Os08g18044, LOC_Os03g07150, LOC_Os07g42740, LOC_Os12g10880, LOC_Os09g29170,
LOC_Os03g63700, LOC_Os03g51080, LOC_Os03g32170, LOC_Os10g21268, LOC_Os02g10390, LOC_Os01g08450, LOC_Os08g40790, LOC_Os04g56520, LOC_Os05g48900, LOC_Os07g41810, LOC_Os07g02210, LOC_Os01g60600, LOC_Os09g36290, LOC_Os04g56160, LOC_Os11g01420, LOC_Os04g01570, LOC_Os04g40630, LOC_Os03g51650, LOC_Os01g47070, LOC_Os05g49100, LOC_Os01g04010, LOC_Os01g34700, LOC_Os10g38080, LOC4330791, LOC_Os02g10480,
LOC_Os01g52530, LOC_Os01g07720, LOC_Os03g60210, LOC_Os04g40040, LOC_Os04g31804, LOC_Os08g16830, LOC_Os05g08900, LOC_Os10g39920, LOC_Os01g41120, LOC_Os08g23710, LOC_Os03g36080, LOC_Os07g34640, LOC_Os02g37320, LOC_Os02g05480, LOC_Os03g55070, LOC_Os05g38520, LOC_Os05g02990, LOC_Os10g35070, LOC_Os01g13390, LOC_Os03g36750, LOC_Os03g57580, LOC_Os03g36650, LOC_Os10g23820, LOC_Os01g73450, LOC_Os03g58130,
LOC_Os03g33590, LOC_Os04g31520, LOC_Os08g25734, LOC_Os08g37874, LOC_Os03g21380, LOC_Os07g30220, LOC_Os02g48770, LOC_Os02g16620, LOC_Os05g50290, LOC_Os04g59150, LOC_Os03g59225, LOC_Os03g18454, LOC_Os07g36130, LOC_Os04g08350, LOC_Os02g08090, LOC_Os10g22039, LOC_Os01g54860, LOC_Os04g16872, LOC_Os07g04530, LOC_Os02g42440, LOC_Os02g15230, LOC_Os02g49332, LOC_Os07g09680, LOC_Os04g42910, LOC_Os02g41904,
LOC_Os01g70980, LOC_Os02g46620, LOC_Os10g41000, LOC_Os12g44060, LOC_Os06g40650, LOC_Os03g54980, LOC_Os02g04460, LOC_Os05g05830, LOC_Os03g04750, LOC_Os05g06330, LOC_Os12g10560, LOC_Os02g02520, LOC_Os12g38720, LOC_Os10g37980, LOC_Os08g01180, LOC_Os03g13300, LOC_Os03g24020, LOC_Os07g42300, LOC_Os09g31970, LOC9272556, LOC_Os05g48800, LOC_Os06g11650, LOC_Os01g05560, LOC_Os09g34140, LOC_Os03g22800,
LOC_Os01g43720, LOC_Os09g32330, LOC_Os03g61330, LOC_Os03g05390, LOC_Os09g31080, LOC_Os08g18110, LOC_Os03g49380, LOC_Os03g03334, LOC_Os11g47770, LOC_Os05g45440, LOC_Os12g05430, LOC_Os03g21560, LOC_Os09g04680, LOC_Os04g34600, LOC_Os08g43620, LOC_Os03g05740, LOC_Os01g15640, LOC_Os05g04630, LOC_Os10g01134, LOC_Os10g26640, LOC_Os09g39400, LOC_Os01g56240, LOC_Os05g46430, LOC_Os05g33260, LOC_Os11g05552,
LOC_Os07g38970, LOC_Os04g32030, LOC_Os10g35300, LOC_Os01g60860, LOC_Os10g40480, LOC_Os05g01050, LOC_Os10g38489, LOC_Os06g47640, LOC_Os03g15570, LOC_Os03g43430, LOC_Os03g53800, LOC_Os12g08830, LOC_Os02g03720, LOC_Os06g47220, LOC_Os09g32620, LOC_Os01g12464, LOC_Os02g56960, LOC_Os02g52670, LOC_Os06g02180, LOC_Os01g24690, LOC_Os08g36630, LOC_Os12g10720, LOC_Os07g10720, LOC_Os11g19290, LOC_Os11g31060,
LOC_Os03g27590, LOC_Os11g15154, LOC_Os07g12630, LOC_Os01g45274, LOC_Os03g53020, LOC_Os01g70160, LOC_Os10g07450, LOC_Os01g08270, LOC_Os03g03980, LOC_Os01g49710, LOC_Os01g73990, LOC_Os03g11550, LOC_Os03g05290, LOC_Os03g21030, LOC_Os02g57430, LOC_Os05g01710, LOC_Os04g44550, LOC_Os05g48030, LOC_Os06g04300, LOC_Os04g15690, LOC_Os05g27100, LOC_Os06g11260, LOC_Os05g02740, LOC4330102, LOC_Os07g40580,
Os01g0961000, LOC_Os01g12820, LOC_Os03g11360, LOC_Os02g14430, LOC_Os08g43580, LOC_Os08g06430, LOC_Os03g58764, LOC_Os04g16734, LOC_Os05g29860, LOC_Os08g40180, LOC_Os09g19954, LOC_Os01g54600, LOC_Os03g50040, LOC_Os03g24380, LOC_Os08g04800, LOC_Os04g55159, LOC_Os02g38820, LOC_Os01g71790, LOC_Os09g35970, LOC_Os05g45840, LOC_Os02g24642, LOC_Os01g01640, LOC_Os02g30410, LOC_Os08g13430, LOC_Os05g33880,
LOC_Os02g51770, LOC_Os02g38210, LOC_Os02g13530, LOC_Os01g56470, LOC_Os03g53200, LOC_Os01g68770, LOC_Os01g47690, LOC_Os06g05880, LOC_Os04g05080, LOC_Os06g22690, LOC_Os10g42620, LOC_Os03g45280, LOC_Os04g39350, LOC_Os03g61500, LOC_Os03g52460, LOC_Os05g01994, LOC_Os01g01450, LOC_Os10g36200, LOC_Os12g10730, LOC_Os11g06770, LOC_Os01g50420, LOC_Os10g43040, LOC_Os08g07660, LOC_Os09g28354, LOC_Os02g57150,
LOC_Os12g31850, LOC_Os08g04460, LOC_Os03g63450, LOC_Os03g29184, LOC_Os04g16732, LOC_Os11g42290, LOC_Os10g25360, LOC_Os08g37370, LOC_Os09g12600, LOC_Os01g14514, LOC_Os02g04130, LOC4324184, LOC_Os01g38490, LOC_Os02g38300, LOC_Os01g20780, LOC_Os01g57854, LOC_Os03g24590, LOC_Os06g34450, LOC_Os02g49440, LOC_Os02g39720, LOC_Os11g42550, LOC_Os12g08230, LOC_Os08g04110, LOC_Os05g03820, LOC_Os10g22330,
LOC_Os01g04950, LOC_Os06g07969, LOC_Os02g26790, LOC_Os01g66000, LOC_Os04g56400, LOC_Os10g26680, LOC_Os11g43900, LOC_Os10g38060, LOC_Os01g03914, LOC_Os03g10200, LOC_Os09g08910, LOC_Os10g22070, LOC_Os03g01910, LOC_Os09g28060, LOC_Os10g42410, LOC_Os03g26820, LOC_Os07g44040, LOC_Os02g54700, LOC_Os03g22830, LOC_Os06g13830, LOC_Os10g37710, LOC_Os06g48160, LOC_Os03g04000, LOC_Os09g25810, LOC_Os03g10320,
LOC_Os05g50220, LOC_Os01g67120, LOC_Os01g73120, LOC_Os07g12390, LOC_Os09g35920, LOC_Os02g49980, LOC_Os01g66980, LOC_Os02g05329, LOC_Os02g13170, LOC_Os07g09670, LOC_Os01g71624, LOC_Os04g36750, LOC_Os02g19820, LOC_Os05g46450, LOC_Os04g52780, LOC_Os08g14570, LOC_Os02g56840, LOC_Os04g01520, LOC_Os10g13810, LOC_Os01g71980, LOC_Os01g73570, LOC_Os01g18530, LOC_Os11g02080, LOC_Os08g45240, LOC_Os10g33450,
LOC_Os01g06590, LOC_Os07g25420, LOC_Os06g22870, LOC_Os03g59470, LOC_Os08g28230, LOC_Os07g42260, LOC_Os03g61490, LOC_Os12g13380, LOC_Os03g14540, LOC_Os07g42390, LOC_Os09g35680, LOC_Os01g65880, LOC_Os07g28610, LOC_Os07g37650, LOC_Os05g35650, LOC_Os01g73024, LOC_Os02g07410, LOC_Os01g01060, LOC_Os02g15290, LOC4331300, LOC_Os09g32500, LOC_Os09g04050, LOC_Os04g38914, LOC4347499, LOC_Os09g07350,
LOC_Os01g24440, LOC_Os11g05380, LOC_Os06g36090, LOC_Os01g18070, LOC_Os03g31490, LOC_Os02g46030, LOC4336406, LOC_Os12g08770, LOC_Os08g06040, LOC_Os12g36110, LOC_Os06g12790, LOC_Os06g42720, LOC_Os02g52010, LOC_Os06g37610, LOC_Os05g34830, LOC_Os06g29804, LOC_Os03g52310, LOC_Os03g57340, LOC_Os01g63820, LOC_Os05g45030, LOC_Os08g19670, LOC_Os02g16550, LOC_Os01g37480, LOC_Os06g09840, LOC_Os02g13200,
LOC_Os03g41060, LOC_Os12g41250, LOC_Os03g19870, LOC_Os09g39500, LOC_Os01g16940, LOC_Os09g34850, LOC_Os05g02060, LOC_Os12g28770, LOC_Os06g45120, LOC_Os03g55770, LOC_Os01g08760, LOC_Os12g43560, LOC_Os02g33820, LOC_Os07g46380, LOC_Os09g14520, LOC_Os01g51570, LOC_Os04g55970, LOC_Os04g48020, LOC_Os12g32240, LOC_Os02g52810, LOC_Os02g27760, LOC_Os12g06380, LOC_Os02g55880, LOC_Os12g34108, LOC_Os05g49430,
LOC_Os11g13890, LOC9269491, LOC_Os07g18930, LOC_Os10g26660, LOC_Os01g02900, LOC_Os05g03620, LOC_Os07g33280, LOC_Os01g03680, LOC_Os11g47820, LOC_Os12g19470, LOC_Os08g35160, LOC_Os04g54200, LOC_Os07g42950, LOC_Os06g46900, LOC_Os05g25920, LOC_Os10g21314, LOC_Os01g73234, LOC4330280, LOC_Os03g22950, LOC_Os02g54590, LOC_Os05g02010, LOC_Os05g01090, LOC_Os06g47230, LOC_Os12g08130, LOC_Os07g06600,
LOC_Os11g11780, LOC_Os04g38790, LOC_Os05g49030, LOC_Os02g56990, LOC_Os03g50290, LOC_Os01g07970, LOC_Os05g35260, LOC_Os04g57200, LOC_Os03g10140, LOC_Os06g11170, LOC_Os09g26960, LOC_Os12g32280, LOC_Os08g09250, LOC_Os06g45500, LOC_Os01g56220, LOC_Os08g23440, LOC_Os06g39712, LOC_Os02g34560, LOC4329425, LOC_Os07g10610, LOC_Os06g50420, LOC_Os10g37690, LOC_Os05g39310, LOC_Os06g04790, LOC_Os03g15910,
LOC_Os01g17330, LOC_Os07g40030, LOC_Os10g22050, LOC_Os01g43420, LOC_Os06g03930, LOC_Os11g02379, LOC_Os03g38590, LOC_Os02g43790, LOC_Os03g45170, LOC_Os09g33986, LOC_Os06g01700, LOC_Os04g38525, LOC_Os06g45300, LOC_Os02g01450, LOC_Os03g13730, LOC_Os05g01560, LOC_Os09g35730, LOC_Os01g13030, LOC_Os03g62630, LOC_Os02g39930, LOC_Os04g49360, LOC_Os01g08130, LOC_Os08g37050, LOC_Os06g06980, LOC_Os06g13100,
LOC_Os02g29530, LOC_Os05g48040, LOC_Os07g47530, LOC4341935, LOC_Os07g31720, LOC_Os03g60250, LOC_Os01g57570, LOC_Os09g36520, LOC_Os01g71190, LOC_Os11g14544, LOC_Os01g61580, LOC_Os02g24614, LOC_Os06g05440, LOC_Os10g03850, LOC_Os02g13380, LOC_Os01g09560, LOC_Os06g04530, LOC_Os06g12390, LOC4336788, LOC_Os03g12620, LOC_Os04g41340, LOC_Os03g18230, LOC_Os03g37864, LOC_Os01g66180, LOC_Os12g42420,
LOC_Os12g08260, LOC_Os04g31340, LOC_Os01g55870, LOC_Os06g41590, LOC_Os02g14770, LOC_Os09g19970, LOC_Os08g37320, LOC_Os05g23720, LOC_Os03g14180, LOC_Os07g01904, LOC_Os02g33840, LOC_Os06g36490, LOC_Os10g30080, LOC_Os06g45140, LOC_Os02g18410, LOC_Os02g47010, LOC_Os02g50570, LOC4352584, LOC_Os01g41710, LOC_Os02g33060, LOC_Os03g22810, LOC_Os05g45410, LOC_Os09g30490, LOC_Os01g55340, LOC_Os01g42480,
LOC_Os05g34550, LOC_Os06g05130, LOC_Os01g60640, LOC_Os02g21660, LOC_Os09g30506, LOC_Os04g57340, LOC_Os02g47370, LOC_Os01g58022, LOC_Os03g12020, LOC_Os02g49680, LOC_Os07g10770, LOC_Os03g61960, LOC_Os10g25420, LOC_Os03g62090, LOC_Os04g01540, LOC_Os03g45220, LOC_Os06g40940, LOC_Os07g42250, LOC_Os08g04450, LOC_Os01g69080, LOC_Os04g36700, LOC_Os04g57320, LOC_Os02g53330, LOC_Os12g19381, LOC_Os02g19770,
LOC_Os05g50624, LOC_Os01g32380, LOC_Os06g48200, LOC_Os01g53079, LOC_Os01g54340, LOC_Os01g18800, LOC_Os02g04450, LOC_Os04g13210, LOC_Os11g34940, LOC_Os01g58020, LOC_Os12g07030, LOC_Os02g32580, LOC_Os09g14610, LOC_Os05g10620, LOC_Os03g08630, LOC_Os01g31690, LOC_Os02g57040, LOC_Os01g14420, LOC_Os07g29610, LOC_Os05g33550, LOC_Os12g40550, LOC_Os02g40700, LOC_Os02g42890, LOC_Os05g08554, LOC_Os03g07870,
LOC_Os05g49170, LOC_Os01g59130, LOC_Os12g03090, LOC_Os07g42890, LOC_Os04g47970, LOC_Os06g12560, LOC_Os03g63380, LOC_Os02g42310, LOC_Os03g20100, LOC_Os01g73170, LOC_Os02g32970, LOC_Os01g42430, LOC_Os10g41520, LOC_Os05g04360, LOC_Os04g45730, LOC_Os07g43940, LOC4341906, LOC_Os06g02380, LOC_Os04g35180, LOC_Os02g11720, LOC_Os03g18510, LOC_Os09g36450, LOC_Os09g35880, LOC_Os02g50174, LOC_Os02g55640,
LOC_Os12g43350, LOC_Os01g13700, LOC_Os07g39870, LOC_Os05g07300, LOC_Os05g33360, LOC_Os03g09880, LOC_Os07g44180, LOC_Os04g57660, LOC_Os08g36910, LOC_Os05g44770, LOC_Os03g49440, LOC_Os01g64450, LOC_Os01g02300, LOC_Os10g41440, LOC_Os01g43844, LOC_Os02g21460, LOC_Os03g22460, LOC_Os03g52450, LOC_Os05g13620, LOC_Os01g48990, LOC_Os06g37440, LOC_Os01g49190, LOC_Os02g37490, LOC_Os05g37390, LOC4338714,
LOC_Os02g22260, LOC_Os04g31610, LOC_Os09g38560, LOC_Os07g41070, LOC_Os04g54430, LOC_Os07g05880, LOC_Os03g61360, LOC_Os01g61510, LOC_Os09g19790, LOC_Os04g49540, LOC_Os02g45930, LOC_Os07g43060, LOC_Os11g45740, LOC_Os02g50710, LOC_Os02g30210, LOC_Os12g36220, LOC_Os06g35770, LOC_Os07g45320, LOC_Os11g47574, LOC_Os05g48760, LOC_Os03g16410, LOC_Os03g58204, LOC_Os01g11340, LOC_Os11g44310, LOC_Os06g48240,
LOC_Os04g51830, LOC_Os04g55920, LOC_Os03g12510, LOC_Os07g38540, LOC_Os05g02640, LOC_Os04g46390, LOC_Os05g36340, LOC_Os01g62760, LOC_Os06g03580, LOC_Os07g38300, LOC_Os04g49680, LOC4327048, LOC_Os02g45760, LOC_Os02g45940, LOC_Os12g07050, LOC_Os01g41220, LOC_Os03g53110, LOC_Os02g02510, LOC_Os03g03770, LOC_Os03g63540, LOC_Os12g26880, LOC_Os05g06310, LOC_Os07g46990, LOC_Os06g14510, LOC_Os05g27940

Cell type: root cortex, root
Plant Ontology: PO:0000258
